GO term: positive regulation of reticulophagy
Species: Rattus norvegicus
Database: Gene Ontology annotations
Description: Any process that increases the frequency, rate or extent of reticulophagy.
Identifier: GO:0140501
Synonyms: positive regulation of autophagy of the endoplasmic reticulum; positive regulation of autophagy of the ER; positive regulation of endoplasmic reticulum autophagy; positive regulation of ER autophagy; positive regulation of ER-phagy
Parent terms: is a positive regulation of macroautophagy; is a regulation of reticulophagy
Regulates: positively regulates reticulophagy
Aspect: biological process
Evidence codes: IEA electronic annotation; ISO sequence orthology; ISS sequence or structural similarity

Genes annotated directly (3):
- Cdk5rap3 (CDK5 regulatory subunit associated protein 3): involved in, ISS; ISO
- Ddrgk1 (DDRGK domain containing 1): involved in, IEA; ISO
- Ufl1 (Ufm1-specific ligase 1): involved in, ISS; ISO
